NONHSAG017447
Homo sapiens, miEAA, NPInter mature

microRNAs (3):
hsa-miR-1251-5p, hsa-miR-132-3p, hsa-miR-615-3p
